Organism: Homo sapiens
Source: DGIdb

Targets (7):
- MYH6 (myosin heavy chain 6): activator; ChEMBL
- MYH7 (myosin heavy chain 7): activator; ChEMBL
- MYH7B (myosin heavy chain 7B): activator; ChEMBL
- MYL2 (myosin light chain 2): activator; ChEMBL
- MYL3 (myosin light chain 3): activator; ChEMBL
- MYL4 (myosin light chain 4): activator; ChEMBL
- MYL7 (myosin light chain 7): activator; ChEMBL

Compound: DANICAMTIV
